Organism: Xenopus laevis
Source: Alliance of Genome Resources disease annotations
Evidence codes: IEA electronic annotation

Associated genes (1):
- pomk.L (protein-O-mannose kinase L homeolog): implicated via orthology, IEA based on POMK (Hsa)

Disease: congenital muscular dystrophy-dystroglycanopathy type A12
A congenital muscular dystrophy-dystroglycanopathy type A that has material basis in homozygous or compound heterozygous mutation in POMK on 8p11.21.
Identifier: DOID:0111235
Synonyms: congenital muscular dystrophy-dystroglycanopathy with brain and eye anomalies type A12; MDDGA12; muscular dystrophy-dystroglycanopathy (congenital with brain and eye anomalies), type A, 12; Walker-Warburg syndrome or muscle-eye-brain disease, POMK-related
Parent terms: is a congenital muscular dystrophy-dystroglycanopathy type A
